LBX1 (ladybird homeobox 1)
Homo sapiens, ChEA3 tissue library, brain

Content: genes co-expressed with the factor in samples of this tissue

Co-expressed genes (300):
PAX2, RP5-875H3.2, ONECUT3, LHX5, FIMP1, KLHL35, ONECUT1, OR7E33P, NEFM, CDKN1C, YME1L1P1, RBM20, FGF18, SLC6A5, RP1-212G6.4, GDAP1L1, TUBB2B, EIF4A1P3, AC087650.1, ELAVL3, ETV3L, KLHL2P1, HOXB4, CATSPERQ, RP11-347H15.2,
TPSG1, ONECUT2, ATF4P3, LHX1, CSNK1A1P1, RP13-401N8.3, ACTG1P11, ACTG1P2, TWF1P1, LIN28B, CLNS1AP1, RPL12P40, PHB1P13, GREM2, MPV17L2, PCBP2, SCML4, ANO7L1, HOXB2, RPS4XP19, GDF11, SLC35F4, IPPK, STMN4, SCRT2,
JPT1, OR7A19P, EPB41, NHLH1, GPC2, HOXB3, RP11-356O24.1, KCNH2, ZNF402P, CSNK1E, RPS2P28, RPL35P9, HOXC4, MEX3A, RP11-399N22.3, CCNI, HOXA4, MIDN, KDM6B, ISCA1, PHF21B, NRL, IER2, RP11-330H6.5, EBF3,
SMPD3, PPP1R1A, ZNF852, ZNF764, ZNF423, CRABP2, SMARCA4, PCBP4, DYNC1I2P1, STMN2, H3-3A, ZNF273, ZNF821, PKIA, NKX6-1, TUBA4B, INSM1, ZNF839, PHOX2A, RPL5P35, COMMD9, CTD-3116E22.6, RP11-42O15.2, NEFL, PLAC1,
DCC, HIC2, FABP6, ADGRG1, GRK5, MLN, HOXD9, RTN2, RPL18P13, ESRRG, HOXA2, NEMP2, IRX1, H2AC25, RPL29P11, NPIPB7, MARCKSL1, AMER3, KATNBL1P6, TAGLN3, BTBD17, EIF1B, RPS26P13, ALKBH7, INA,
DDAH2, ZNF622, MEIS2, TUBAP2, SEZ6L2, BNIP3P23, UNCX, SETP14, AKR1C2, REM2, ARID3A, MTCL3, MTND5P28, CIMIP2B, MAP1LC3B2, CISD2, PPP1R18, SNRNP27, MYT1, NSG1, LINGO1, BCL7A, RNF44, YWHAZP6, ARK2C,
ZKSCAN1, CD24, CYTH2, PCGF3, DPYSL4, PIK3R3, HMGN1P37, ROBO3, MAB21L2, RP11-374M1.10, CRELD2, BRD4, TLE1P1, ZSCAN32, PABPC5, MTND5P14, TSHZ3, SRRM4, ACTG1, PTF1A, MAGEF1, CACNA2D2, RCOR2, PTMS, GNG4,
HOXD3, GPR62, NEFMP1, CCER2, CTD-2550O8.7, BEND5, HOXB6, CHRNA5, SLC46A1, RING1, TMEM200B, NOP53, THAP3, PAFAH1B3, MACROH2A2, DUSP8, CDC42EP2, FBRSL1, YIPF2, DLL3, SBK1, ANO8, ZNRF1, EEF2, DRAXIN,
RPL5P27, SVBP, FRMD4A, MID2, RPS21, RP11-766H1.1, TRAF4, RTL8B, RPL24, NMS, GS1-309P15.4, CDYL, EBF1, RP11-259P15.1, OR1AB1P, RPL37, CAMLG, FBLL1, RP9P, PTGES3P3, CHD4, AQP12A, FAM86C2P, L1CAM, BRD1,
NOVA2, RPL31, TET3, TFAP2A, LIMD2, RNPEPL1, CCDC92B, HRC, RP11-451M19.2, THSD7A, FNDC5, FAM89B, RFX1, GREB1L, NACAP2, RPL6P12, COMMD3, RP11-466F5.9, RPL18AP16, RP11-477G18.2, STPG4, AD000671.6, RPS15AP5, CTIF, STX12,
DCAF8L2, OTOG, NKAIN4, RNF122, ZNF316, TSG101, PCDHB14, OR51A9P, ATCAY, NACA, EIF3F, RP11-149P14.1, CCR12P, AC004987.10, PGBDF, RPL23AP60, FUBP1, RP11-309L24.4, PAK5, RP11-234N17.1, FDX1P1, SCRT1, TFAP2B, TRBV24OR9-2, NACAP8,
PNRC1, SEC11C, RP11-11A9.1, PABPC1P10, RP11-580J4.1, AC073850.6, OR5AQ1P, RP11-449D8.3, TLCD3B, AC073387.2, COX4I1, RP11-349G13.2, FTLP18, TRBV23OR9-2, MEX3B, OR5G3, RP11-421B23.2, RP6-29D12.2, LZTS1, TRBV6-9, AC073135.7, SEPTIN14P13, SEPTIN14P3, SEPT14P9, MRPS35P2
